microRNA set: HOXC11
Species: Homo sapiens
Database: miEAA, TransmiR Transcription factors precursor

microRNAs (2):
- hsa-mir-4485
- hsa-mir-12136
